Organism: Homo sapiens
Source: DGIdb

Targets (6):
- HTT (huntingtin): DTC
- EHMT2 (euchromatic histone lysine methyltransferase 2): DTC
- APOBEC3G (apolipoprotein B mRNA editing enzyme catalytic subunit 3G): DTC
- NFE2L2 (NFE2 like bZIP transcription factor 2): DTC
- APOBEC3A (apolipoprotein B mRNA editing enzyme catalytic subunit 3A): DTC
- NOD2 (nucleotide binding oligomerization domain containing 2): DTC

Compound: SJ000047240
